# ISOLOXAPINE

Organism: Homo sapiens
Source: Probes & Drugs

Targets (15):
- CHRM1 (cholinergic receptor muscarinic 1): biochemical pActivity 7.31
- CHRM2 (cholinergic receptor muscarinic 2): biochemical pActivity 7.31
- CHRM3 (cholinergic receptor muscarinic 3): biochemical pActivity 7.31
- CHRM4 (cholinergic receptor muscarinic 4): biochemical pActivity 7.31
- CHRM5 (cholinergic receptor muscarinic 5): biochemical pActivity 7.31
- DRD1 (dopamine receptor D1): biochemical pActivity 5.61
- DRD2 (dopamine receptor D2): biochemical pActivity 8.22; cellular pActivity 6.82
- DRD3 (dopamine receptor D3): biochemical pActivity 5.61
- DRD4 (dopamine receptor D4): biochemical pActivity 5.61
- DRD5 (dopamine receptor D5): biochemical pActivity 5.61
- HRH4 (histamine receptor H4): cellular pActivity 7.46
- HTR2A (5-hydroxytryptamine receptor 2A): biochemical pActivity 8.43; cellular pActivity 7.96
- HTR2C (5-hydroxytryptamine receptor 2C): cellular pActivity 7.72
- HTR3A (5-hydroxytryptamine receptor 3A): cellular pActivity 7.41
- HTR3B (5-hydroxytryptamine receptor 3B): cellular pActivity 7.41
